# er-mitochondrion membrane contact site

Organism: Homo sapiens
Source: Harmonizome dataset GO Cellular Component Annotations 2015
Set type: cellular component

A zone of apposition between endoplasmic-reticulum and mitochondrial membranes, structured by bridging complexes. These contact sites are thought to facilitate inter-organelle calcium and phospholipid exchange. (Gene Ontology, GO_0044233)

Genes (7):
ACSL4, ATG14, ATG5, CANX, STX17, TOMM20, ZFYVE1

Link: http://amigo.geneontology.org/amigo/term/GO:0044233
